Compound: ALLITRIDIN
Species: Homo sapiens
Database: DGIdb

Targets (4):
- ALDH1A1 (aldehyde dehydrogenase 1 family member A1): DTC
- HPGD (15-hydroxyprostaglandin dehydrogenase): DTC
- KAT2A (lysine acetyltransferase 2A): DTC
- VDR (vitamin D receptor): DTC
